Organism: Bos taurus
Source: Gene Ontology annotations
Aspect: biological process
Evidence codes: IBA biological aspect of ancestor; IEA electronic annotation

Genes annotated directly (4):
- CYP1A2 (cytochrome P450 family 1 subfamily A member 2): involved in, IBA; IEA
- HSD11B1 (hydroxysteroid 11-beta dehydrogenase 1): involved in, IBA
- CYP1B1 (cytochrome P450 family 1 subfamily B member 1): involved in, IBA
- CYP1A1 (cytochrome P450 family 1 subfamily A member 1): involved in, IBA

Further genes annotated to more specific terms (10):
CYP19A1, CYP24A1, CYP27A1, CYP27B1, CYP46A1, CYP7A1, FGF23, HSD17B6, SPP1, YWHAH

GO term: steroid catabolic process
The chemical reactions and pathways resulting in the breakdown of steroids, compounds with a 1,2,cyclopentanoperhydrophenanthrene nucleus.
Identifier: GO:0006706
Synonyms: steroid breakdown; steroid catabolism; steroid degradation
Parent terms: is a steroid metabolic process; is a lipid catabolic process
Child terms with annotated genes: androgen catabolic process (2); glucocorticoid catabolic process (2); sterol catabolic process (3); vitamin D catabolic process (3); brexanolone catabolic process (1)
